Organism: Homo sapiens
Source: miEAA, NPInter mature

microRNAs (8):
hsa-miR-744-3p, hsa-miR-29a-5p, hsa-miR-613, hsa-miR-29b-2-5p, hsa-miR-211-3p, hsa-miR-6884-5p, hsa-miR-668-3p, hsa-miR-204-3p

microRNA set: NONHSAG045485
